ETV3 (ETS variant transcription factor 3)
Homo sapiens, ChEA3 tissue library, colon

Content: genes co-expressed with the factor in samples of this tissue

Co-expressed genes (300):
RP11-254B13.4, GPR183, NR4A3, AC010733.5, FCER1A, CCL3L1, KLF3P1, NR4A2, NONOP2, CD83, RP11-34E5.4, ZNF331, PSMD8P1, MRPL37P1, CH17-8C20.5, CD80, QRSL1P3, OR52J1P, RPL32P1, MPEG1, SERPINB9, KRT71, TTYH2, CLEC4F, NAP1L4P1,
MTCYBP3, C17orf107, EGR2, RP11-470B22.1, OR5B21, NANOGP4, PHACTR1, SCN4B, RP11-638I2.10, CAP2P1, PRMT9, FLT3, PRDM1, PLAUR, ASTL, RPS26P21, YBX1P8, RP11-10L12.2, RP11-925D8.3, RP13-228J13.8, IL1B, CCL22, EIF4EP1, PRR20A, PRR20B,
PRR20D, PRR20E, PRR20C, RPS16P5, PHACTR2P1, NFKB1, RPS23P8, GLA, DNAJC19P5, CD1B, HLA-DRB4, CD1E, HLA-DPA2, ZNF415P1, C5orf58, MTND1P5, GCNT1P3, SCML1, MTND5P32, MTATP6P14, MTRNR2L11, MTCYBP23, KCTD9P1, KRTAP4-2, AC009299.4,
PDLIM1P4, NSMF, OR2T7, RP11-404O13.4, SMCR8, KRT5, RP11-95M15.2, RP11-571F15.2, RASGEF1B, CNGA4, RP11-575G13.2, RPS2P44, LIPN, ARL4C, KDM6B, CHST11, KBTBD8, CYSLTR2, HIVEP3, TAF9BP1, MTCO1P4, OLR1, MARK2P8, LRRC18, RUNX2,
HLA-DPB1, RP11-456P18.2, RP11-12A2.1, CD1C, ASB4, CIITA, ADGRE4P, FCGR2C, CCL3L3, HLA-DOA, TTLL9, OR7E100P, HIVEP1, ARL5B, CCDC88A, HLA-DPA1, C10orf71, OR2B11, IL10, TET2, SSX5, OR2AT4, RP11-144G6.13, APCDD1, NANOS1,
KRT74, BACH1, MTND5P2, PGAM1P7, FAM180B, CCRL2, MARK3P3, IL18BP, HLA-DMA, OR9Q2, HLA-DRA, MTCO3P23, PRR18, MTCO1P1, MTCO3P31, CCR5, HLA-DRB9, RP1-319M7.2, SFMBT2, GPR132, HLA-DQB1, RP11-404F10.6, RP11-444K7.8, CST9, RP11-170L3.4,
ZSWIM6, IGHEP2, CREM, RPS3P2, IL20, HPS5, CBL, NLRP3, SLC48A1, KRT23, RCBTB2P1, OR5M5P, LRRC37A15P, RP11-507K12.1, CACNA2D3, ADA2, MTATP6P17, OCLM, AHR, RP11-404F10.5, SLED1, LDLRAD4, OR4A14P, PTGS2, RP11-674I16.1,
DISC1, FCF1P5, MYCL, CRLF2, CXCR4, XCR1, DOCK10, ATP8B4, OR10J2P, SLC2A3, RP11-460E7.8, CD207, WNT6, FPR3, ST18, RP11-18B3.3, TIFAB, USP17L6P, CHMP1B, NFE2L3, LY9, RP11-277I20.3, SRGAP2, GRK3, ZNF267,
RP11-1109M24.13, STRA6, HIVEP2, RP5-1041C10.3, BHLHE40, EPGN, AL049758.2, ZNF366, JARID2, OR2T2, NIPAL4, NUCLEOLINP2, RBP1, REL, OXCT2, AC124914.3, MEPE, TCHH, SDS, DENND4A, TIPARP, RP11-572H4.1, MTRNR2L3, RP11-16E23.4, RPS17P13,
FOSL2, GLI3, GAPDHP47, HLA-DQB2, KPLCE, CTB-83J4.3, RP11-343H5.4, RP13-128O4.3, CCL4L2, WDFY4, RP13-228J13.6, PFKFB3, CD86, SNAI1, SDCBPP1, SH2B3, RLIMP1, HTR1DP1, BASP1P1, MUC16, RP11-191A15.4, PLSCR2, OR4Q2, MTND4P14, USP36,
GPX6, MS4A14, AOAH, MTND1P11, RAP1AP, ZNF385A, CYP11A1, CSF1R, FOXL2, ETV6, RP11-398A8.1, CD101, CYP2A7P1, DUSP10, KCTD9P3, CYRIA, OR2M1P, OR7K1P, OR2T29, TTC21A, ERVW-2, SPC25, INPP5F, PRR30, CYCSP52,
E2F4P1, EIF4E1B, CLEC10A, EDARADD, EBLN2, GZF1, ADRA2C, NAT16, TMEM273, HLA-DPB2, GPR31, PASD1, ABTB3, TGM2, TRBVB, RPL7P32, RP2, PPP1R15B, TNFAIP3, IL9RP2, RP11-153M7.1, ZEB2, OTOP1, POLR1F, GPR84
